Phenotype: Disproportionate short stature
Species: Homo sapiens
Database: Human Phenotype Ontology gene annotations
Description: A kind of short stature in which different regions of the body are shortened to differing extents.
Identifier: HP:0003498
Synonyms: Short stature, disproportionate
Parent terms: is a Short stature
Child terms with annotated genes: Disproportionate short-trunk short stature (28); Disproportionate short-limb short stature (114)

Genes with this phenotype in their diseases (23):
- C1GALT1C1 (C1GALT1 specific chaperone 1): hemolytic uremic syndrome, atypical, 8, with rhizomelic short stature (OMIM:301110, 1/2)
- CCN2 (cellular communication network factor 2): kyphomelic dysplasia (OMIM:211350)
- COL11A2 (collagen type XI alpha 2 chain): Autosomal recessive otospondylomegaepiphyseal dysplasia (ORPHA:1427, very frequent)
- COL2A1 (collagen type II alpha 1 chain): Kniest dysplasia (ORPHA:485, very frequent); Spondyloperipheral dysplasia-short ulna syndrome (ORPHA:1856, frequent)
- COMP (cartilage oligomeric matrix protein): Multiple epiphyseal dysplasia type 1 (ORPHA:93308, occasional)
- DDRGK1 (DDRGK domain containing 1): Spondyloepimetaphyseal dysplasia, Shohat type (ORPHA:93352, frequent)
- EXTL3 (exostosin like glycosyltransferase 3): Skeletal dysplasia-T-cell immunodeficiency-developmental delay syndrome (ORPHA:508533, frequent); immunoskeletal dysplasia with neurodevelopmental abnormalities (OMIM:617425, 6/9)
- FGFR3 (fibroblast growth factor receptor 3): severe achondroplasia-developmental delay-acanthosis nigricans syndrome (OMIM:616482); Achondroplasia (ORPHA:15, very frequent)
- FLNB (filamin B): Spondylocarpotarsal synostosis (ORPHA:3275, frequent)
- GNPAT (glyceronephosphate O-acyltransferase): rhizomelic chondrodysplasia punctata type 2 (OMIM:222765, 1/1)
- GPX4 (glutathione peroxidase 4): Spondylometaphyseal dysplasia, Sedaghatian type (ORPHA:93317, very frequent); spondylometaphyseal dysplasia, Sedaghatian type (OMIM:250220)
- MMP13 (matrix metallopeptidase 13): Spondyloepimetaphyseal dysplasia, Missouri type (ORPHA:93356, frequent); metaphyseal chondrodysplasia, Spahr type (OMIM:250400); Metaphyseal chondrodysplasia, Spahr type (ORPHA:2501, very frequent)
- MYH3 (myosin heavy chain 3): Spondylocarpotarsal synostosis (ORPHA:3275, frequent)
- NPR2 (natriuretic peptide receptor 2): Acromesomelic dysplasia, Maroteaux type (ORPHA:40, frequent)
- PCNT (pericentrin): Microcephalic osteodysplastic primordial dwarfism type II (ORPHA:2637, very frequent); microcephalic osteodysplastic primordial dwarfism type II (OMIM:210720)
- PHEX (phosphate regulating endopeptidase X-linked): X-linked hypophosphatemia (ORPHA:89936, frequent)
- PRKG2 (protein kinase cGMP-dependent 2): acromesomelic dysplasia 4 (OMIM:619636, 1/2)
- PTBP1 (polypyrimidine tract binding protein 1): STAD syndrome (OMIM:621495, 8/8)
- RNU4ATAC (RNA, U4atac small nuclear): microcephalic osteodysplastic primordial dwarfism type I (OMIM:210710)
- SLC10A7 (solute carrier family 10 member 7): short stature, amelogenesis imperfecta, and skeletal dysplasia with scoliosis (OMIM:618363)
- SLC26A2 (solute carrier family 26 member 2): Achondrogenesis type 1B (ORPHA:93298, very frequent); Multiple epiphyseal dysplasia type 4 (ORPHA:93307, frequent)
- TBX15 (T-box transcription factor 15): pelviscapular dysplasia (OMIM:260660, 2/2)
- WNT7A (Wnt family member 7A): Phocomelia, Schinzel type (ORPHA:2879, very frequent); phocomelia, Schinzel type (OMIM:276820, frequent)

Further genes annotated to more specific terms (121):
IFT80, MIR140, IHH, SIK3, DHCR7, IFT140, CEP120, TONSL, DLL3, GDF5, ASXL1, DYNC2I1, CRTAP, RMRP, PRKAR1A, HDAC6, DYNC2LI1, CREB3L1, TRPV4, WDR35, MESP2, LBR, MATN3, P3H1, FN1,
PCYT1A, DYNC2I2, NXN, KYNU, KIF22, SOX9, ALG9, WDR19, MAB21L2, ARSK, IFT43, POC1A, EBP, HSPG2, GALNS, GLB1, CSPP1, CILK1, MYSM1, PUF60, SHOX, XRCC4, CEP57, RAB33B, COL1A2,
TBX6, COL1A1, DYM, GNPNAT1, DYNC2H1, GPC6, MTOR, PKDCC, ACAN, DDR2, MBTPS2, TRAPPC2, TBK1, INPPL1, IFT122, SERPINH1, SLC39A8, GLI1, BMPR1B, KDELR2, PRKACA, SLC35D1, BRF1, EVC, COG1,
B3GLCT, CANT1, XYLT1, ARSB, COL10A1, COL11A1, AGPS, ACP5, TRIP11, KIAA0753, CLPB, FGFR2, PEX7, B3GAT3, ROR2, PRKACB, PTH1R, BGN, EVC2, WNT5A, NSMCE2, TBC1D32, NKX3-2, GSC, RSPRY1,
ALPL, CTSK, ARCN1, HS2ST1, DHCR24, DVL1, KIAA0586, MESD, SMARCAL1, CSGALNACT1, PPIB, BMPER, IFT52, FGFR1, FZD2, KMT2A, XYLT2, CFAP410, ALG12, CCN6, CHST3
